Disease: IgA vasculitis
Species: Homo sapiens
Database: Rat Genome Database disease ontology annotations
Description: A hypersensitivity vasculitis that is characterized by purpura (purplish plaques), arthralgia, gastrointestinal upset, and/or glomerulonephritis, and may be related to increased immune response following an infection.
Identifier: DOID:11123
Synonyms: allergic purpura; Anaphylactoid Purpura; autoimmune purpura; Hemorrhagic Vasculitis; Henoch Purpura; Henoch-Schoenlein purpura
Parent terms: is a purpura; is a vascular hemostatic disease; is a hypersensitivity vasculitis
Evidence codes: EXP inferred from experiment; IAGP association of genotype and phenotype; IDA direct assay; IEP expression pattern

Genes annotated directly (16):
- ACE (angiotensin I converting enzyme): disease progression, IAGP PMID:15315169
- AGT (angiotensinogen): IAGP PMID:16521052 | severity, IAGP PMID:20702504
- C3 (complement C3): EXP from CTD PMID:1353212
- CCL2 (C-C motif chemokine ligand 2): IEP PMID:25839768 | susceptibility, IAGP PMID:26234573
- CD86 (CD86 molecule): treatment, IDA PMID:27030970
- HLA-DQA1 (major histocompatibility complex, class II, DQ alpha 1): susceptibility, IAGP PMID:11836690
- HMOX1 (heme oxygenase 1): IEP PMID:20013271
- IGF1 (insulin like growth factor 1): IEP PMID:20013271
- IL1RN (interleukin 1 receptor antagonist): IAGP PMID:9186886
- IL27 (interleukin 27): IEP PMID:33280050
- IL5 (interleukin 5): IEP PMID:16787590
- KNG1 (kininogen 1): IEP PMID:26098644
- MEFV (MEFV innate immunity regulator, pyrin): IAGP PMID:20602240; IAGP PMID:22451026 | susceptibility, IAGP PMID:25232290
- PLAT (plasminogen activator, tissue type): IEP PMID:9543574
- PLAU (plasminogen activator, urokinase): EXP from CTD PMID:12671112
- PON1 (paraoxonase 1): susceptibility, IAGP PMID:19967651
